# CASC2

Organism: Homo sapiens
Source: miEAA, NPInter mature

microRNAs (21):
hsa-miR-103a-2-5p, hsa-miR-15b-5p, hsa-miR-16-1-3p, hsa-miR-181b-3p, hsa-miR-18a-3p, hsa-miR-18b-5p, hsa-miR-195-3p, hsa-miR-300, hsa-miR-31-5p, hsa-miR-33a-3p, hsa-miR-33b-3p, hsa-miR-367-3p, hsa-miR-374a-3p, hsa-miR-374b-3p, hsa-miR-381-3p, hsa-miR-410-3p, hsa-miR-424-5p, hsa-miR-425-5p, hsa-miR-4262, hsa-miR-4735-5p, hsa-miR-497-3p
